monounsaturated fatty acid catabolic process
Sus scrofa, Gene Ontology annotations

The chemical reactions and pathways resulting in the breakdown of monounsaturated fatty acid.

Identifier: GO:1903965
Synonyms: monounsaturated fatty acid breakdown; monounsaturated fatty acid catabolism; monounsaturated fatty acid degradation
Parent terms: is a fatty acid catabolic process
Aspect: biological process
Evidence codes: IEA electronic annotation

Genes annotated directly (1):
- GLYATL2 (glycine-N-acyltransferase like 2): involved in, IEA
